Organism: Homo sapiens
Source: Enrichr
Each entry lists genes read from a pathway figure of a published paper.

PMC3848109 F3: TGFB1, SMAD3, SMAD2, SMAD4, MMP2, PLG, MMP9, TGFBR2
PMC6365902 F3: SESN2, PTEN, RNF152, DEPTOR, MTOR
PMC6366304 F3: INSR, IRS1, PDK1, MTOR, IGF1R
PMC3798952 F1: EGF, EPCAM, ADAM17, APC, CDH1, FHL2
PMC6368065 F7: MMP12, FABP4, FZD4, WNT3A, WNT5A, DVL3, AXIN1
PMC6368372 F1: EEF2K, GSK3B, LHB, BDNF, EEF2
PMC6368966 F1: NOTCH3, BMPR2, NOTCH1, ILK, CAV1
PMC6369152 F1: TRAF5, TRAF4, TRAF6, TRAF1, TRAF3, TRAF2
PMC6369205 F11: GRK2, IRF1, STAT1, STAT3, TLR9, TLR4, TLR3
PMC6370010 F3: PAK1, LIMK1, CDK5, RASGRF2, RAC1
PMC6370039 F5: YY1, CDH1, FAS, PTEN, ATG5
PMC4783088 F2: EPO, EBP, GDF15, STAT3, TFR2, HFE, HAMP, EPOR
PMC6370335 F2: EGF, ACOX2, STAT3, HGF, TGFA, HBEGF
PMC6370632 F1: TLR2, MYD88, JUN, TRAF6, FOS, CD14
PMC6371191 F5: RELA, GSK3B, JUN, PAK1, APC, TLR4
PMC6371621 F1: AGO4, AGO2, AGO3, DROSHA, AGO1, DGCR8, RAN
PMC3309874 F1: INS2, INSR, IRS1, IGF1, INS, IGF1R
PMC6348405 F5: GSK3B, TSC2, TSC1, EIF4E, EIF2A, ATF4
PMC4659505 F12: MLST8, TSC2, TSC1, RICTOR, PDK1, DEPTOR, MTOR
PMC7824611 F4: DPH1, DPH2, DPH3, DPH5, EEF2
PMC6374012 F1: SOCS1, STAT1, STAT2, IRF9, TYK2, JAK1
PMC7013859 F2: MYD88, IRF3, LBP, CD14, TLR4
PMC3337681 F7: ATF2, TLR2, SRC, SYK, IRAK1, PDK1, TLR4
PMC6378068 F5: RXRA, EGF, BAD, ERBB2, TRADD, TNF, EGFR, RAN
PMC6378226 F1: CASP8, CASP9, FAS, CASP3, FADD, MLKL
PMC6378284 F2: LATS2, LATS1, TAFAZZIN, MST1, NF2, FGF1, CCN2, VGLL4
PMC6379280 F2: SHH, SMO, ARL13B, PTCH1, MCHR1
PMC3072066 F5: FOXP1, SHH, NKX2-2, OLIG2, PAX6, FGF2
PMC6381083 F9: MYD88, RELA, CD40, LTBR, IRF5, TRAF3, TRAF2, RELB
PMC6381369 F1: JUN, CALY, ALPL, PRKCA, SELE, CCN2, PTK2
PMC6381377 F6: WNT3A, FZD5, CDH2, WNT5A, FZD7, ROR2, DKK1
PMC6381741 F2: BAX, CAPN1, UFD1, TRAF2, ATF6, ATF4
PMC5356307 F7: TGFB1, SMAD3, SMAD2, SMAD4, FAS
PMC6338075 F5: TH, MAOA, CCK, SIRT1, CLOCK
PMC6383653 F6: SRC, CDH5, PAK1, RAC1, FYN
PMC6385460 F1: SRC, STAT3, MLST8, ULK1, MTOR, EGFR
PMC3586680 F1: WWOX, SRC, APC, ERBB4, HYAL2, RUNX2
PMC6857659 F1: SMAD3, MYD88, SMAD2, SMAD4, ID1, CCL22, TGFBR2, FOXP3
PMC6387003 F1: SMAD3, SMAD2, SMAD4, MTOR, FOXO1
PMC6387057 F1: SKI, RHEB, CAD, TFEB, IGF1, RICTOR, DEPTOR, MTOR

Collection: PFOCR Pathways 2023
